Organism: Homo sapiens
Source: Rat Genome Database disease ontology annotations
Evidence codes: IAGP association of genotype and phenotype

Genes annotated directly (1):
- SIK3 (SIK family kinase 3): IAGP from ClinVar; IAGP from OMIM; IAGP from ClinVar PMID:25741868

Disease: Spondyloepimetaphyseal Dysplasia, Krakow Type
Identifier: DOID:9000975
Synonyms: IMMUNOOSSEOUS DYSPLASIA, KRAKOW TYPE; SEMDK; SIK3-RELATED CONDITION
Parent terms: is a spondyloepimetaphyseal dysplasia
